Organism: Mus musculus (genes given as human orthologs)
Source: Harmonizome dataset MPO Gene-Phenotype Associations
Set type: phenotype
Association: gene-phenotype associations from phenotyping studies of knockout mice
Measurement: association by various assays depending on phenotype

Genes (70):
- ACD (ACD shelterin complex subunit and telomerase recruitment factor)
- ADCYAP1 (adenylate cyclase activating polypeptide 1)
- AGTR2 (angiotensin II receptor type 2)
- APOE (apolipoprotein E)
- ATP1A1 (ATPase Na+/K+ transporting subunit alpha 1)
- AVPR1A (arginine vasopressin receptor 1A)
- AVPR1B (arginine vasopressin receptor 1B)
- CEBPB (CCAAT enhancer binding protein beta)
- CLOCK (clock circadian regulator)
- CNR1 (cannabinoid receptor 1)
- CRH (corticotropin releasing hormone)
- CRHR1 (corticotropin releasing hormone receptor 1)
- CRTC2 (CREB regulated transcription coactivator 2)
- CYP11A1 (cytochrome P450 family 11 subfamily A member 1)
- CYP11B1 (cytochrome P450 family 11 subfamily B member 1)
- CYP11B2 (cytochrome P450 family 11 subfamily B member 2)
- DBH (dopamine beta-hydroxylase)
- DHCR7 (7-dehydrocholesterol reductase)
- DLG4 (discs large MAGUK scaffold protein 4)
- DRD2 (dopamine receptor D2)
- FKBP5 (FKBP prolyl isomerase 5)
- GHR (growth hormone receptor)
- GRID2 (glutamate ionotropic receptor delta type subunit 2)
- GTF2IRD1 (GTF2I repeat domain containing 1)
- H6PD (hexose-6-phosphate dehydrogenase/glucose 1-dehydrogenase)
- HMGN1 (high mobility group nucleosome binding domain 1)
- HMGN3 (high mobility group nucleosomal binding domain 3)
- HSD11B1 (hydroxysteroid 11-beta dehydrogenase 1)
- IFITM1 (interferon induced transmembrane protein 1)
- IL1B (interleukin 1 beta)
- LDLR (low density lipoprotein receptor)
- LEP (leptin)
- LEPR (leptin receptor)
- LIPC (lipase C, hepatic type)
- MC2R (melanocortin 2 receptor)
- MCHR1 (melanin concentrating hormone receptor 1)
- MEN1 (menin 1)
- NMU (neuromedin U)
- NPY1R (neuropeptide Y receptor Y1)
- NPY2R (neuropeptide Y receptor Y2)
- NPY5R (neuropeptide Y receptor Y5)
- NPY6RP (neuropeptide Y receptor Y6, pseudogene)
- NR3C1 (nuclear receptor subfamily 3 group C member 1)
- NTRK2 (neurotrophic receptor tyrosine kinase 2)
- PCMT1 (protein-L-isoaspartate (D-aspartate) O-methyltransferase)
- PDYN (prodynorphin)
- PITPNA (phosphatidylinositol transfer protein alpha)
- PLA2G10 (phospholipase A2 group X)
- PLAT (plasminogen activator, tissue type)
- POMC (proopiomelanocortin)
- PRLHR (prolactin releasing hormone receptor)
- PROP1 (PROP paired-like homeobox 1)
- RAI1 (retinoic acid induced 1)
- SCG5 (secretogranin V)
- SELENOM (selenoprotein M)
- SERPINA6 (serpin family A member 6)
- SLC23A2 (solute carrier family 23 member 2)
- SST (somatostatin)
- STAR (steroidogenic acute regulatory protein)
- TACR1 (tachykinin receptor 1)
- TBX19 (T-box transcription factor 19)
- TGFB1 (transforming growth factor beta 1)
- TLR2 (toll like receptor 2)
- TRAF3 (TNF receptor associated factor 3)
- UCN (urocortin)
- UCN2 (urocortin 2)
- VGF (VGF nerve growth factor inducible)
- WFS1 (wolframin ER transmembrane glycoprotein)
- WHRN (whirlin)
- ZEB1 (zinc finger E-box binding homeobox 1)

Gene set: abnormal circulating corticosterone level
anomaly in the amount of the adrenocortical steroid in the blood that induces glycogen deposition and regulates sodium conservation and potassium secretion (Mammalian Phenotype Ontology, MP_0005345)
Link: http://www.informatics.jax.org/searches/Phat.cgi?id=MP:0005345
